Stem cell, Molar
Homo sapiens, CellMarker 2.0

Cell Ontology: CL:0000034
Papers: Isolation and characterization of human dental pulp stem/stromal cells from nonextracted crown-fractured teeth requiring root canal therapy. Journal of endodontics 2009 (PMID 19410081) | Human dental pulp stem cells derived from different cryopreservation methods of human dental pulp tissues of diseased teeth. Journal of oral pathology & medicine : official publication of the International 2011 (PMID 21518005)
Tissue: Molar
Condition: normal

Marker genes (3):
- ENG (endoglin): experiment (PMID 19410081, 21518005)
- ITGB1 (integrin subunit beta 1): reported as CD29; experiment (PMID 19410081, 21518005)
- THY1 (Thy-1 cell surface antigen): reported as CD90; experiment (PMID 19410081, 21518005)
